# MDAMB453 (part 2 of 2)

Organism: Homo sapiens
Source: Harmonizome dataset Heiser et al., PNAS, 2011 Cell Line Gene Expression Profiles
Set type: cell line
Association: gene-cell line associations by differential expression of gene across cell lines
Measurement: gene expression by microarray

High expression, continued:
OR51M1, CAPN3, AVPR2, COQ4, SBSN, ZDHHC8, SOX17, ABCC13, CD248, SLC22A3, TEAD3, MSR1, BFSP2, HOXD9, STK32B, DOHH, HSD11B1, TFAP2B, NDP, MARCHF9, ZNF335, LYSMD2, TMEM158, GABRA2, GPR50,
MAGEA11, NHLH1, TBX5, TSC22D1, CBLN2, KCNJ8, ZNF503, KRT79, HCN1, ABCA2, DTX1, HIP1R, MPP4, MUSTN1, CORO7, LOXL4, USP29, EPHA4, LIMS2, TUBA8, AIPL1, SMCR8, ZBTB7A, TRPC7, BFSP1,
HAPLN1, BTG4, LONP2, TNP2, OR51G2, OR52B6, SH3BP5L, CLEC2A, SH3GL2, TSHZ1, NRSN1, SLC26A4, TUBB1, PAOX, LRRC4C, SPATA8, NPPA, CCR3, XKR5, RALYL, APOA4, ITPRID1, ADGRG7, CD320, HTR1B,
GPRIN1, SLFNL1, ME3, SLC12A1, CUBN, OR9A2, PDGFRB, SLC33A2, MSH4, SLC67A1, OR4C6, ALOX15, SAA3P, LBX1, CHRD, SLC41A1, NPPB, ELMO3, SLC7A7, EMCN, GPR83, DCHS2, ADAMTS10, EPM2AIP1, SLC1A6,
RASL11A, SYNGR4, MAN1B1, SPACA1, PLCD4, SULT1C2, KIFC2, PRELP, GNA11, CFHR2, AFF2, MFNG, NTF3, VEGFD, TMEM270, DHX30, CABP2, RS1, GJC1, CCDC89, BCL2L14, MASP2, RPS6KL1, TAL2, DEFB125,
PIK3CG, TMPRSS11A, KCNMA1, ZNF513, CNFN, MAGEB2, SLC47A2, GJB1, PCDH17, SLC6A12, ARMCX2, STX1A, IFNA4, DUT, NBL1, COL21A1, PDE6A, DUOXA1, TMEM176B, FTSJ3, TRAPPC5, OR6K2, SIX5, MESP1, FEM1C,
ZNF479, AMBP, ADAM8, HTR1F, INSM1, SLC26A7, OTOS, TCF3, BARX1, CXCL5, DNAJC4, INTS11, KLHL10, B3GNT4, SEC31B, CD48, PER3, CNTN5, SULT1B1, RBP4, LDLRAD3, NTSR1, GPR45, BEST1, KIF7,
LRP2BP, DERL3, RNASE1, IDH3G, TNFSF13B, PAH, PFKFB1, OR4F6, GPR6, SCO2, RHOXF1, EGR2, CSTL1, CRYGB, SLC27A4, GTSE1, RIMBP2, SAMD10, TAS2R10, HAAO, FRZB, SLC30A8, SLC38A4, ARID5A, MED19,
RHCG, INSL5, LRSAM1, RTN4RL1, PPM1F, RFXANK, IL11RA, SLC26A1, SPN, CCL8, CLEC4A, PARP16, SCGB3A2, TIAM1, SEC16B, RRH, ZBTB48, PYHIN1, TGM5, RSPH14, NINJ2, SLC16A12, UBE2O, GJB6, ADGRD1,
LILRB1, FGF1, HKDC1, SF3A2, ZPBP, OR52D1, GSTT1, EP300, NT5C1B, ARHGAP20, IL13, CFAP92, RELN, GPR171, OR51E1, LRCH2, LRRC34, IRX5, TUBGCP2, ARID1A, SAGE1, IQCN, FN3K, PKHD1L1, KLK12,
RIMS4, SOX5, CLIP3, EN2, TESC, LILRB4, OTUD6A, SLC18A3, RPUSD2, OVOL2, HES6, GPR37L1, INPPL1, PARD3B, USP51, DDX51, STARD6, SLC24A1, FHL5, OR5AK2, DSCAM, KLHL32, PPP1R9B, SRD5A2, MAML3,
NOC4L, LRRC7, ZNF414, MAL, NOL12, RIC3, HEXIM1, DSCR10, NPY5R, FXYD2, SDS, SPAG11B, ZNF541, SLCO5A1, KCNC1, CC2D1A, RNH1, GLP2R, AVIL, SLC49A3, FBXL21P, RELL2, TTYH1, WNT10A, BET1L,
SCN9A, SLC6A9, SSX6P, SHOC2, CCDC107, DTL, XKRX, PGPEP1, RHBDL3, RASL11B, TMLHE, ATP13A1, OR5M9, EGFLAM, SOX7, RTN1, PRM2, BIN2, KCTD17, MAGEA10, CHMP7, CD151, TAS2R8, DSPP, ANKS1B,
USP26, POLE, LAMA1, SELE, GRK7, PLA2G4C, LMOD1, CARD9, RORB, TOB2, PHYHD1, SNAPC2, ECEL1, OR52K1, OR2C1, RNF133, RPRM, QRICH2, CCL7, GPRIN3, SLC25A42, MAGEB10, PYCR2, NXF5, PISD,
NEURL2, FBXW4, LINGO4, FAM50A, LGR5, ALDH6A1, NMRAL1, ADAMTS1, RANBP10, TMEM79, SLAMF9, EPN2, LAIR1, INTS6L, SOCS1, TNNI2, KLRG2, STK33, NPTX2, EIF1AY, OTX1, OR1A1, GP2, GNA13, OR6N1,
TAFA3, GRHL3, PSTK, C4BPB, ADGRB2, ZNF660, HELZ, CD33, WFDC5, TTLL1, ERC2, PGC, VAX1, ADRA2A, PHACTR3, FCRLA, IKZF1, PPP1R14A, RGS7, ZP1, EBF2, PLEKHA6, EXTL1, SMARCB1, TIMM13,
TMEM45B, ZNF214, GCG, WNT11, OR10H4, CASD1, KCNK17, CHST6, OR4A16, OLIG2, SLC40A1, RAP1GAP, MARCO, COL1A2, SS18L2, VSIG2, TMEM134, PTGDS, KMO, KLHL22, INHBC, TNNT2, GPATCH3, MEF2B, STOM,
OR51B2, PPP1R15B, STMN2, KCNMB2, IL2RG, OR9Q2, CCDC22, VBP1, TUBAL3, MAB21L1, FSIP1, TGFB3, LILRA3, TMEM94, PLG, CITED1, CAMKV, ASCC2, KRTAP1-5, SLC4A3, CAMK2A, ORAI3, FABP3, KCNK9, SCG5,
CCL27, MXD4, BIK, AFM, NLRP7, NFKBIE, RPE65, LZTR1, GUK1, GNGT1, SPRED1, CLIC3, KCNF1, SPATA19, SNU13, LMO1, FNDC7, ZNF620, VRK3, FOXA3, TBXA2R, NDUFB10, AGT, STS, MUTYH,
GNRHR2, LRATD2, FAM3D, NDUFS7, NOX5, NR0B1, TRIB3, ATP1A4, ESRRG, FKRP, TRPM8, ACTA1, BMPER, RNF40, OR11H4, HS6ST3, COLEC10, SST, HYI, HAMP, HLA-DPB1, FBRS, MC3R, NHERF1, OR11L1,
OR4C3, PPP1R1A, CXCL6, RIC8A, FGF13, NPBWR1, MRGPRF, ATP23, NUMA1, ALKBH1, TYK2, TMEM187, C8A, GATAD2B, CD69, DMAP1, MYL4, WDR6, ARFRP1, FOXC2, SNX11, TM7SF2, B4GALT3, TNC, PDC,
RGS8, TAFA1, PGK2, ENO2, UROC1, DSC1, SYN2, NUDT8, QRFP, OR5D13, SP8, HPS4, NKX6-2, KCNC3, TMEM9, PTPRO, TENT5B, SPANXD, CER1, CNBD1, BAD, GRINA, EPB41L4A, OSR1, RHEBL1,
GALNT10, RPUSD1, CHST7, REG1A, GJB7, OR51T1, ZDHHC1, TIRAP, ELL, HSD3B7, MRPL40, CALHM5, DLL3, NDUFS8, BAIAP2L2, VHLL, FBXO40, DTX3, ANKZF1, AQP11, KCTD4, CRELD2, OR9I1, DDO, CCDC26,
TRAF7, MZF1, KRTAP12-4, LENEP, DPM3, TIGD3, FSHB, RAB33A, ADGRL1, PLA2G4E, MAP3K6, ARFGEF3, TAFA5, LY6G6D, KLC2, KAZALD1, APOBEC4, WDR76, BAALC, HAVCR1, CD209, SLC2A4, PDHA2, SLC6A16, CCDC71,
CDC20B, FEM1B, TMEFF2, SLC24A2, COL25A1, KRTAP17-1, TMEM140, MAGEA4, CPLX4, DDX3Y, PHLDB1, CPZ, HOXC10, TRIM31, OR4S1, TOP3B, DCXR, FAM74A4, GJA9, ASF1B, NUDT16, DENND4B, DUSP23, SLC43A3, EIF4A3,
CCR9, XIRP2, ENDOG, TSGA10, KPTN, CSRP1, DLEU2L

Low expression (2342):
ROCK2, S100A10, CLIC4, SPTLC1, RAB1A, BMPR1A, ECH1, ARIH1, GNAQ, CD47, COPB1, PSMC2, REL, IL6ST, ACADM, VANGL1, TXN, SEM1, CRIPT, TBC1D23, IPO7, COX5A, PSMA4, KPNA4, ANXA11,
CDC50A, COG5, DYNC1I2, MACF1, TMEM106B, SLC49A4, RAD23B, ADPGK, SLC31A1, CBLL1, RCN2, CALU, SRPK2, RPS17, UGP2, ALG6, PPP2CB, UBE2D1, RGPD8, TEAD1, CD276, TMEM41B, HSDL2, RGPD5, EXOC1,
RANBP2, RGPD4, ATP5MF, NPTN, TPP2, MRPS10, IREB2, ASXL2, ADAM9, VCF1, ZBTB11, SYPL1, RGPD2, SMC5, TFG, SERGEF, EFL1, RAC1, NBPF10, RGS10, PSMA1, ANAPC13, SOD2, SLC71A3P, JAGN1,
IQGAP1, FKBP9, SLC30A6, PIK3C2A, RNF20, DNAJC3, DLD, ANAPC10, ATG4C, RHOBTB3, GNG10, UGCG, ENAH, SEC61G, RAP1B, RAB28, ZFAND6, WASHC4, VPS13A, ATP2C1, S100A11, LRRC58, RGPD1, EDC3, MYCBP2,
ECPAS, WDR48, NBPF14, UBE2D3, RAMAC, TAX1BP1, LAPTM4B, TXNDC9, POLR2J, MGA, NBPF8, ETFRF1, STK3, YIPF4, KLHL5, HIF1A, IDH3A, QSER1, IARS1, EIF1, PSME3, BET1, HADHB, NKX1-1, SPIN1,
PSME4, ZNF12, USP14, PPID, ZNG1A, COXFA4, SLC71A2, ALG2, DUS4L, SRGAP1, ZNG1C, AKAP13, PDE8A, TBC1D2B, DPM1, SFT2D2, FBXO7, PTTG1IP, TMEM181, HMG20A, ARMC10, UBQLN1, SERTAD2, MORF4, PTAR1,
ZFAND5, SEC11A, TWF1, ADIPOR2, PRKAB2, AP3M1, ITGB1, SPAG9, SBF2, SGMS2, CFL2, NBPF15, KLHL27, SRI, LIMS1, RAB5A, PCYOX1, CLK3, ZNG1E, KLHL15, EIF4E2, ISCA1, MAP4K5, KLF10, FKBP15,
SURF4, IPO8, PRMT3, GTPBP10, RINT1, ARPC3, AP3B1, SLC39A10, ZNF292, PUS7, GABARAP, FBXO22, HSP90B1, RPL27A, BTBD1, PNPLA8, KRR1, UBE2F, ZNG1B, CNOT4, GLS, CD58, SEC31A, RABGAP1L, CUTA,
TUT7, XPOT, GLO1, EIF4B, EIF5B, ECD, GOLT1B, CLDND1, SNX24, TMEM33, MESD, MORN2, PPAT, GDAP2, ATP5F1C, UTP15, UBE2H, LARP4, SECISBP2, HEXB, RPL9P7, CEPT1, OR4F3, TMED5, VPS26A,
SSR3, CAB39, PRDX6, RBPJ, MAPKAP1, BTAF1, MYO5A, SMURF1, HLCS, RYK, ARL8B, RMND1, ARPC1A, CAPZA2, CLASP2, NDUFA12, AAK1, HERPUD2, C1GALT1C1, SUPT4H1, SCO1, COX7B, ZNF507, PPP6C, NDUFS5,
COIL, SON, KDELR2, KBTBD2, ACP1, TMEM38B, API5, PPHLN1, PDAP1, DIS3, NAP1L1, COPS8, DDX6, OSBPL9, OSBPL8, CDKAL1, EIF2S3, SLU7, MLF2, DCTN6, C1GALT1, SAR1A, PCNP, THAP5, ATG7,
PPTC7, UBE2Q2, KIAA1191, PMPCB, PFDN1, ZNF460, PTPN9, ATP9A, PAFAH1B1, NOL8, RBM27, HERC4, EXOC6B, VPS41, ZMYM1, SUB1, BCAP29, ZCRB1, ZNF480, ZNF33A, NMD3, PREPL, PTGES3, RBM26, VAMP2,
CDC26, AP3S2, VEZF1, TNPO1, EML4, PARD3, MRPL3, GNB4, NFYB, MEF2A, TOX4, PITPNA, COX7C, SRFBP1, PRDX3, CLOCK, SDAD1, MRPS23, TBCA, VDAC2, SEPTIN7, EIF4G2, MAPK8, USP8, MAP1LC3B,
POLR2B, ARCN1, ABHD2, THADA, COPS7A, NHLRC2, DNAJB6, CLN5, ENY2, CKS2, DOCK7, USO1, PLRG1, ZNF33B, SRD5A1, EEF1A1, RPS16, GLTP, ABCE1, PLEKHB2, RBM8A, ZNF562, BLTP1, EIF2A, CLIP1,
NCBP1, SESTD1, OXSR1, CDC23, VPS50, ZNF561, TMEM131, RAB10, TOMM70, CEMIP2, RIN2, TAF2, COG1, FKBP1C, ETF1, UBE2A, IRAK4, PTPN11, ZBTB33, TGIF1, VTA1, LGR4, MAPK6, ZKSCAN5, LETMD1,
MYO1B, DDX50, ELP1, XTBD1, ANAPC4, CYCS, RB1CC1, NT5C2, APIP, TRIM25, EIF2AK2, EIF1AX, NT5DC3, STAG2, PRR11, RFK, COX4I1, RNF14, SFXN4, STAT3, CSNK1A1, LSM12, STX8, EVI5, PRKAA1,
ATP1B3, PARG, USF3, UTP3, STAT5B, SCFD1, MRPL50, PRPF4, SCYL2, SMCHD1, ANKIB1, TUBB2A, CTTNBP2NL, HSPA4, RNF4, DYNLT1, RPL26, COQ10B, STX17, MAN1A2, ACTR6, TOR1AIP2, FAHD2A, MED13L, PTS,
ACADVL, ACTB, SCAMP2, TPMT, NCOA4, FTL, GCSH, LGMN, COX19, SMAD5, GPATCH8, PPA1, RAB18, TRNT1, ZNF805, SEC24A, COX7A2, TBK1, DNM1L, IL13RA1, VPS37A, GAPDH, TUBA1C, FAM120A, BAIAP2L1,
DET1, RPL41, OTUD4, UBLCP1, TMEM50A, ZNF134, FOXK1, NEDD8, LATS1, TMEM161B, PSMD10, EPS15, MCL1, BIRC6, YWHAE, SFPQ, KLHL23, USP47, RNF13, SNX30, FUBP1, ATRX, TRAF6, HADHA, GUF1,
RFESD, TTC17, CSNK1G3, NAPB, PRR13, RPS6KA3, NOL7, FAM91A1, ZBTB38, KIAA1143, SLC30A9, YES1, ZNF260, RNASEH1, ALG10, HMGCL, ACTR2, ERGIC2, RBM17, NIPSNAP3A, ATR, PELI1, ZNF776, RPL13A, DENND10,
MYO9A, WSB1, NAB1, MRPS18C, RPS26P10, MIS12, TATDN1, USP10, CAST, TSPAN6, LMAN1, FAM114A1, MRPL33, RPS10, TNRC6A, RUFY2, SNX6, EIF3H, TMEM14C, PPIG, RPL39, GOSR2, EIF5A, KLHL7, COX10,
TOMM7, PGM2, UBE2G1, HIBADH, RPS9, VDAC1, PIGF, TM9SF2, AFAP1, TEX10, PAPOLG, NUP42, MATR3, RC3H1, UTP20, SLMAP, XRN1, RPLP0, SUMO1, BPGM, SETD4, CDK8, RPS3A, ANKRD36, JUN,
HIBCH, PEX13, DNAJB14, RPL37, RIT1, NDEL1, FBXO38, SELENON, PICALM, FBXO11, RBM39, TP53BP2, BTBD10, STRAP, IBTK, CANX, RPL32, MAFG, SIRT5, BRD10, UBE2W, TRRAP, RDX, ATF6, PLEKHA8,
BABAM2, XPNPEP1, PRKCI, OR5B17, MFAP3, PRDX1, DERL1, LPGAT1, HIGD1A, ZNF592, TTF2, PSME2, RPAP2, SEC61B, RPL15, ENOSF1, MIX23, LMTK2, SLC35A5, PSMB6, ITGB3BP, RANBP6, NUBPL, CDC16, PPIA,
USP15, ZBTB10, SLC26A2, DNTTIP2, BTF3L4, HUS1, GUSBP1, MRPL35, IRF1, GAN, TUBA1B, MORF4L2, NCAPG, DSTN, SRP72, TMEM14B, DERL2, AUH, SNRPA1, DDX46, PSMD4, RPL36A, SMS, SKIC8, ARHGAP5,
GABPA, SLC25A24, CUL4A, KLF7, COMMD6, SLC25A13, HMMR, PABPC1, RHEB, COX6A1, RHOQ, PSMD1, EIF2S2, SEC63, TIMM23, WDR73, B4GALT4, AHNAK, RTN4, ATP13A3, SNAI1, HSPA8, SH3GLB1, SYDE2, ANAPC1,
PCTP, RPS4X, GLRX3, RPL26L1, USP42, ZC3H11A, APOOL, DYNLL1, FAHD2B, RPAP3, ITCH, BRI3, CSNK2A1, LHFPL2, ZNF69, STX18, BCLAF1, FXR1, COX7A2L, CHD8, ANP32B, TENT2, RPS6, FAM133B, SMC2,
POP5, CISD2, DDX18, PLEKHA3, RPL22, MICAL2, LTO1, ACAA2, STAM, BLOC1S1, UHRF2, SSB, ARL5A, GPHRB, RBM41, ATP5PO, TFDP1, TMEM39A, HSP90AA1, COMMD4, PA2G4, RPA1, B4GALT1, MRPL32, OR4D1,
DEFB107A, QTRT2, AHR, HSPA5, USP34, ATP5MG, KCTD11, FRYL, TOMM20, TAF1, DUSP3, UBA52, PDLIM5, PIP5K1A, VKORC1L1, CEP78, SMARCAD1, SETX, CAP1, BTF3, GPR31, SLC25A36, HNRNPL, MRPL30, PRCP,
MAP3K2, SHLD2, ALG10B, GTF2H2, GFM1, WDR36, SEPTIN2, UBL7, DBF4, MLLT10, ZNF766, ZNF638, ZBTB35, AURKA, NFAT5, MRRF, MIGA1, SKAP2, ARHGEF7, ZNF207, TRIM66, LRRC37B, HIGD2A, RC3H2, TBC1D1,
NUS1, AMD1, USP45, THAP4, SRPRB, TLK2, CHD3, KLHL8, FUBP3, ZDHHC13, GPR107, DMTF1, PDZD11, DNAJB4, CDC5L, ZDHHC6, IPO11, EIF4E, PVR, NGRN, TGFBR1, MAP3K7, ZNF780B, YLPM1, IFNAR1,
RAB12, GTF2IRD1, WIPF2, MTMR4, MTBP, UBE2E3, DNAJC7, EXOC4, IFT57, NUDCD1, SLC3A2, RPL23, SNRPG, ZBTB24, TIPRL, KIFAP3, RARS1, CRIM1, PRPF18, RPL5, RPS27, RAPGEF6, ANLN, COPZ1, H2BW2,
ADK, GPSM2, HNRNPU, AMMECR1L, JAK1, LYPLA1, TMED9, CHURC1, YIPF5, OR52I2, THEM4, ABI1, SAMD8, PPP2R5E, STK38, WDR43, NMNAT1, TMEM120B, RPL31, SLC41A2, PMS2, SCAPER, DHX57, TUBGCP3, NDUFB5,
ACSL3, PCID2, DIS3L2, TCEA1, PIGA, CYB5R4, RFC1, TMEM60, RPS19, TPI1, TNFAIP8, PDIA6, ATPAF1, UBAC2, SLC37A3, ZNF706, TUBA1A, SIAE, MIB1, JMJD1C, PRIM2, DIDO1, SENP3, OGA, TPP1,
ARF4, CCNB1IP1, ARMC8, USP24, NKIRAS2, ITSN1, ESF1, CS, RACGAP1, AK2, DENND4C, WTAP, ATP6V1D, CENPN, MRPL19, FER, SENP7, NACA, CAND1, RBBP6, RPS12, AGK, OSBPL1A, DCUN1D4, ARPC1B,
CLASP1, PDIA3, CD59, TIMP2, PLEKHA2, DUSP1, TSPAN3, SGTB, KCMF1, DIPK1A, RPS20, ZNF700, CCT6A, CCNL1, CDC14B, PIN4, METAP1, OAT, PAQR3, AGTPBP1, GYG1, RRAS2, UACA, ANKFY1, ATP5MC1,
CYP51A1, GOLM1, CCT8, UCHL3, RIF1, TMEM165, WDR47, THOC1, RP9, OSTM1, ANKRD27, ATP5PB, PFN2, BOLA2, OSBPL11, ZBED5, TBC1D15, FAM3C, PDLIM1, ZFR, HSPE1, RPS23, ANXA7, SLC7A5, ATP5F1E,
TRIT1, DPY19L1, RAB7A, SBDS, CDRT4, ZRSR2P1, KIF3A, ZNF419, PSMC1, LIN7C, ATP6V0E1, CYRIB, CENPE, TPD52L2, HSP90AB2P, SIRT2, AZIN1, CRK, RPL9, DCP1A, TAGLN2, ZNF384, UTP14A, HECTD2, TCP11L1,
ADD3, RSRC1, TCP1, NUP205, RPS13, NLN, VPS25, RNF167, ZFP1, NDC80, RAB2B, ARID2, SPCS3, ZNF283, PRP4K, KIAA0232, ETFA, LYRM2, ZNF749, NOP53, GABARAPL2, PPP2R5C, P4HA2, NOL10, LSM5,
CBX3, DNAJC8, URB1, BLZF1, SSR1, PFDN4, SLC4A7, NDRG3, CKAP5, ZRANB2, RPL7A, ING4, LAPTM4A, RPSA, BUD31, FAM107B, PHACTR4, FKBP1A, CHD1, GATAD1, PCF11, ARL4A, BBS9, LEPROTL1, ZNF451,
EXOC5, RAP2A, CDK7, SUDS3, PAICS, UQCRH, COPS2, UIMC1, COX6C, TXNDC17, OCRL, PRDX4, UBC, PPP3CC, YME1L1, PSMA2, MITD1, ENDOD1, CRTC3, MED11, NRDC, KPNA6, ATP5MK, LRRFIP2, TMEM182,
U2AF1, MFSD1, DNAJC13, RPL6, NUCLEOLIN, ZFYVE9, ANXA4, IL10RB, SINHCAF, IQCB1, IFNA16, PPIL4, HIVEP2, NIT2, SGO2, GAS2L3, ADAM17, ZNF37A, CENPP, YWHAZ, RAN, PKIG, PRC1, DUSP28, FASTKD2,
GARS1, RAD17, PFN1, CDCA3, MED28, PPP1R2, POP7, MCTS1, KHDC4, RPS15A, CSDE1, METAP2, NOC3L, PRELID3B, CDC42SE2, METTL4, UQCRFS1, ZNF780A, SET, ARL1, IFNAR2, MBNL2, RASSF3, CLDN6, CHD7,
TUBG1, NUCB1, ZNF761, PIGH, PTPN3, WASHC2A, LMBR1, IFT80, UQCRQ, LARP7, HLA-B, BRMS1L, LMO7, FCF1, PJVK, WASHC2C, NUP54, SPA17, GPR180, ABL2, ASB3, MKNK1, UFM1, MRPS5, TPR,
EIF3CL, ATRN, PLPP1, RPL35A, FAF1, SOCS4, DPH3, CHORDC1, FAM135A, TCFL5, BMS1, FZD3, GLRX, VPS53, NUCB2, S100A4, REPS1, MTHFS, BACE2, MTX3, HDLBP, RPS14, CD164, FBXL4, GAPVD1,
RBM18, TMBIM1, ATP2A2, ARHGAP21, AP1G1, TRUB1, CEP70, RPL8, PYROXD1, XPO1, RNF2, STIP1, TSLIG1, TRAPPC1, KYAT3, PGK1, PARP4, ZNF548, DDHD2, GSTK1, PHYH, LRPPRC, ASNS, LSM3, YBX1,
ZNF121, YTHDF1, RBM25, NPHP3, UPF2, STRN, MAP2K4, NUP153, MRPL15, CCT5, POLR2K, MRPS18A, CKAP4, GCC2, TYW1, PSMA3, CAPZA1, TICAM2, NUP160, SERBP1, RPS6KA1, ZCCHC10, PIP4P2, HOMER2, HACD3,
ZYG11B, RUSC2, NEDD1, STAG1, RALA, TMSB10, NTAN1, ADAT1, RRP15, PPP2R2A, TWSG1, ST13, BZW1, ANXA5, SPINK2, GFM2, RPL23A, GOLGA4, THOC2, ZNF439, CKS1B, MRPS16, RASA2, QSOX1, LYSMD3,
CDC42, OCIAD1, GNS, REEP3, STK24, OSTF1, NECAP1, TNIP2, DTD1, TMEM168, SDHC, TATDN3, POU2F1, HIP1, GNAI3, RPL12, PMS2P2, NUDT19, TMEM9B, WWC2, SYNCRIP, CRIPAK, NOM1, GTF2A2, ZNF484,
NENF, BECN1, TXNDC12, ATXN7L3, MYH10, RPL7L1, NRBF2, PRAMEF6, KRT8P12, RBMX, PIK3CB, CACYBP, ZNF20, ZCCHC4, RBM7, GTF2I, TPRKB, PNPT1, SNX13, LONRF1, MTREX, KIF27, PPP2R3A, CCNT1, PEA15,
POLR1F, UBE2M, IFRD1, SLC25A5, SNAPC3, NSMCE2, BBS10, MDH1, TRAPPC3, RABGGTB, RBMX2, PIGY, BLM, STX7, LGALS3BP, CDC42EP3, PAIP1, MAPRE1, RPE, TIMM9, TCTN3, EHBP1, PIK3R4, DSP, GALNT1,
ERBIN, COPB2, ATP6V1E1, CD55, ADNP, ARL16, FANCL, M6PR, SDCBP, DENR, PDCD10, SCOC, RPN1, EPB41L4B, CDC37L1, GRSF1, BRAF, FIP1L1, MTCH2, FBH1, CLNS1A, ZDHHC9, MED21, GTF2B, COX6B1,
PDIA4, USP40, BYSL, TBC1D5, SEPHS1, SPIN4, PODXL2, EIF4A1, CAPRIN1, RPL36AL, NBR2, USP16, HMGN1, TRAM1, WBP11, CAMLG, SIX3, SOS1, MAP4K4, MORC3, CHD1L, CASC3, POT1, ZNF417, COP1,
CCDC91, TRERF1, GTF2H3, TBC1D9, SUCLG2, URM1, PDXDC1, NDUFB9, RPL3, LRRC37A2, LRRC37A, MYBL1, ATP6V1C1, RAP1A, CEBPZ, ZMIZ2, POLA1, NHSL1, SLC31A2, TMTC3, RAB6A, AEBP2, CNOT7, ZNF566, MAD2L1,
GSPT1, FRS2, MS4A13, F2RL1, LRRC40, DEPDC1, DHX9, ANKRD10, ZBTB43, IMP3, SLC25A43, RPL13, NOB1, YARS2, FANCC, DDX21, PCGF5, MRPL48, GOSR1, DHX29, CHRNA5, RPS21, MRPS17, VPS29, MRPL42,
UBL5, ATF1, PTP4A2, BOLA3, RPS27A, NUFIP2, ATP7A, PRKD3, DDX3X, TPST1, POLR3F, SNRPD1, PSAP, ATP11B, MYO10, KLHL24, PFDN5, TYW3, ORMDL1, PUM3, EXTL3, DLST, LZTFL1, GSK3B, MTRF1L,
THOC7, MAX, EZH1, PTCD3, HMBOX1, DCTN4, TMC7, PML, CLCC1, FOXN2, RPS3, NUDT5, STARD3NL, FOSL2, BPNT2, SOS2, ATP1A1, SLC35D2, PPP1CC, SNUPN, SYAP1, NIPSNAP2, MKRN1, PSMB3, GMPR2,
ANKRD13C-DT, MED10, CDC25C, CKAP2L, BCL2L2, SEC61A1, ITGB1BP1, PGGT1B, NKIRAS1, LIG4, CHM, CTR9, DPY19L4, UPF3A, ZMPSTE24, IGBP1, UBE2N, MED20, MSI2, TRPM7, ERCC5, SF3A3, METTL5, DTX3L, PDS5A,
DHFR2, GLUD2, CUL2, ZNF343, DCUN1D2, PCNX1, CLDN12, ANKRD42, ADGRG6, TTC33, SNRPB2, FBXL3, ZDHHC7, PGRMC1, ATP6V0A2, OFD1, RPS28, RPL29, VPS8, EIF3J, CEP55, CMKLR2, LYRM7, ZNF544, KLHL9,
ATG5, ATF2, RAB2A, RSU1, MED31, ZNF791, ZNF287, HSPA9, RAB21, LAMP1, NIP7, LARS1, RIOK3, LAMB1, ASCC1, YWHAB, DHX8, NFIL3, ZMYM6, EEF1E1, E2F6, PRPS1, LIPA, ZC3H7A, GK5,
USP9X, PGAM1, ZNF674, SMN1, TAF1L, PTTG1, HDHD3, PRELID1, FRK, MTHFD2, TNKS, PREP, MTUS1, PIMREG, LAMP2, ZNF618, GLG1, TSEN2, GTF3C3, SCAMP1, RPL27, ATF7, PUS7L, SATL1, LCMT1,
LIMA1, IPPK, PALS1, BDP1, KPNA1, PSMC6, SPIRE1, ZNF394, ATG12, EIF3E, DIAPH3, RNF180, SNRPC, RAVER2, PTMA, MDN1, AUP1, ELMOD2, BICD2, OLA1, FIS1, UBE2NL, SMG7, MTA3, RPS24,
USP6NL, ZMAT3, ME1, SRA1, UQCRB, ETNK1, MAT2A, NKX2-6, MAP4K3, SLC66A3, AZI2, ARMC9, PAIP2B, EIF4A2, ZNF765, SNTB2, PTPN4, RPL39L, C1QBP, SGO1, METTL3, VPS54, PRKCSH, NDUFA5, GCLM,
GLUD1, FAM32A, CHCHD7, ZFAND1, KCNMB3, SHC1, SLC25A40, ROCK1, CISD1, RPGRIP1L, RPL18A, RPL7, PIGK, PTPRK, FARP1, YPEL5, FCHO2, MICAL1, MANBAL, PSAT1, NUP107, BUB1, STAU1, NDUFV2, ZMAT2,
CCT2, SEC24B, SLC23A2, ZRSR2, YRDC, ATAD1, CHCHD3, ATG10, SUPT16H, TEX261, MOSPD2, UBR2, GRPEL2, ACTR3, POLR3D, HEATR5A, TMF1, H2BC8, ELOC, EI24, SAE1, CNBP, PLSCR3, MEMO1, DDIT3,
CAMTA1, PDZD8, RPS8, VKORC1, CDC6, HBS1L, DYNLT3, NDUFV3, PBX2, RRN3, AFF4, KIF14, RBBP4, EMP1, CDC40, HSPB1, CHD4, PSMB7, EIF3F, OR7E85P, BAG5, GGH, ARHGAP12, PHF14, PRKCE,
AP2A2, MMD, ZSWIM6, MRPL22, CENPQ, CIB1, TMEM106A, GLCE, KDELR3, DDX19B, TNFRSF21, TRIM33, BAGE2, COX17, QRSL1, DPY19L3, HSBP1, TUBB2B, ZNF189, MARCHF8, ZNFX1, ERO1A, SNRPF, OR5K3, SLK,
DST, CSE1L, UTP4, NCK1, PARVA, CENPI, COMMD2, INVS, SLC44A1, SERF1A, HSPD1, HACE1, YKT6, SUCLA2, RBPMS, KCTD20, ENC1, REXO2, FLNB, DENND10P1, RAB3GAP1, TOR1AIP1, CENPA, CTDSPL2, TUBE1,
ZNF146, TASP1, ANKRD28, CDC27, CDK6, SRPK1, BBX, RBMS2, LAP3, CCNY, PHTF2, KRTAP12-2, ZNF644, H2AZ2, VTI1B, USP25, NFE2L2, TPX2, ZBTB4, COPS4, FASTKD5, OR6C68, PILRB, PXDN, SNRPD2,
OR8H2, ZNF35, FBXW11, TDRD3, NSFL1C, GCN1, TPM3, PSMD7, RNF111, DUSP11, PNO1, RNF141, TUBG2, RBM4B, UNC119B, PPP3R1, CENPL, KRAS, PCMTD1, NSUN2, NUP88, RMI1, TBC1D4, NDUFB4, TTK,
TMUB2, TSR1, CCNT2, SANBR, NDUFA9, QKI, ADH5, PDCD2, CD44, LYPLAL1, SETD5, MYSM1, SMCR5, DENND4A, ADSS2, CCPG1, SOAT1, S100A6, RPL21, MKLN1, MTPN, MET, DDX19A, RARG, OPTN,
RRAGA, TMEM69, TAF4B, KRIT1, H2AC20, RASA1, WNK1, CHMP4B, BIVM, UBFD1, HBP1, SAT1, PGAM4, TGOLN2, HDAC1, ERC1, TTC7B, NDUFB3, SEC23A, MAN2A1, PRPF40A, PPIL3, BTN3A2, CNOT6L, H2BC12L,
LRRFIP1, FASTKD1, HSF2, SHQ1, CCT4, PHACTR2, TOR1A, GNL3L, GABPAP1, WIPI2, RPLP2, MBD4, PAPOLA, SGPL1, PTPN2, SEC14L1, CSK, TDG, APOO, IFITM3, METTL6, HP, NT5DC1, GDI2, SCPEP1,
KRT86, AP3S1, POLR1B, PEX11A, SLC2A6, SSBP1, RPP38, DARS1, DPP8, VPS26C, LRRC37A3, AK3, ASNSD1, KLF12, UBE2C, RPS2, B2M, NET1, SPINK9, MTX2, PLOD3, NFXL1, CCDC25, HEATR1, H2AZ1,
MSTO1, PCNX3, UTP18, RCN1, TUBA3C, TRDMT1, QTMAN, THRAP3, MED22, MED27, ZNF143, NRP1, TMEM67, PDZK1, DNAJB11, PPP3CA, LNPK, JAK2, NUTF2, SH3PXD2B, TFDP2, P4HB, RBM34, IL4R, PSMA7,
GRN, MPHOSPH10, CEP152, WDR45, WDR3, ADGRA3, CUL4B, WDR59, AKAP1, ATP5MKP1, PTPN12, IKZF2, F2R, HSPA1A, TMEM43, EXOC2, MRPL1, ZNF440, SLC4A1AP, CUL5, PLEKHA1, ABHD13, STK4, INPP4B, THAP6,
FMO2, SLC2A1, RER1, STAT1, KRT10-AS1, ZNF623, SCFD2, FTH1, GOLM2, TGDS, RFPL4B, NUDT3, SLC35F5, RPL22L1, PARP12, NME2P1, TMSB4X, RABGEF1, VAMP4, FGFR1OP2, CYB5B, ZFX, PRKAG1, RAB31, LCE3E,
PKN2, MED14, ZNF354B, ELOVL5, L3MBTL3, ZNF639, C1QTNF12, RHBDD1, CORO1C, UNC50, DIABLO, ZNF169, SAMD9, TTF1, HIPK3, SFT2D1, NCOA5, BCAS2, RNF146, TTC9C, ATP11A, GSTM3, TBL2, MRPL36, ZKSCAN2,
NSUN6, RFX3, DHX33, EDEM3, CIP2A, TXNRD1, PAFAH1B2, SCRN3, KRT17, UBE2D2, MGAT5, ZNF770, MINK1, BTRC, NUDCD3, GPD2, FAABTP, DBT, DOCK9, PPIH, ZZZ3, TBC1D12, RP2, HUWE1, PRNP,
KSR1, SLC6A6, IFT81, ZCCHC8, RPS7, ARL6, SERINC1, PSMA5, FAHD1, LTA4H, IFT20, SLC36A1, EFNA5, RPAIN, SRP19, CEP63, KTN1, LDHA, CHMP5, DPY19L2P1, STYX, RPL28, PDCD5, SETD2, ZNF217,
SQSTM1, FSD1L, VDAC3, LDLRAD1, HLA-F, DPH5, ZNF510, HS6ST1, USP5, ANKRD17, PBK, OR10K2, PCBP2, USP33, AP1S2, DDX41, EEA1, SNX25, RPS26, OR2A2, ATP5MC2, FHL2, LYPLA2, DZIP3, APC,
SNX12, TAF8, TJAP1, RPLP1, NBEAL1, IFT56, RNF145, LSM14A, HLA-J, EXOSC3, SP100, DCAKD, TAF11, POLR3G, MLF1, CHST12, SNX10, LANCL2, KIAA1958, FDPS, LEMD2, TTC7A, KIF4B, HPS3, BBS7,
CMAS, GPR108, INTS4, PMAIP1, NDRG1, CLDN22, MTIF2, TBPL1, HECTD1, SLC12A6, G3BP1, RPS11, TM9SF1, KLHL11, ZNF181, PPP3CB, NDFIP2, EYA3, CCDC28A, MATN3, TTC1, COPA, UBE2S, AHCTF1, ATF7IP,
BBS5, TBC1D20, TTC21B, POLK, PITRM1, MPP3, IMPA1, ACTN4, BUD23, THAP9, IFNA2, RAD21, SERINC3, TIMCC, DDX47, ZSCAN20, SRXN1, PDCL3, SPCS2, CLCN3, ZNF264, ZNF679, SENP6, GNG5, PRAMEF12,
B4GALT5, RRM2, ST20, BCL6, SF3B1, USP12, H3-3A, PARN, ZC3HAV1, ANKAR, ARHGEF10, KIAA0753, ZNF552, SRC, EBNA1BP2, HELLS, MON2, SETD1B, EHHADH, ZNF763, OCIAD2, RWDD1, CCDC59, MRPL52, PSMD14,
OR52I1, PDXK, SKIL, UHMK1, DDX10, NUP35, ACVR2B, SGCB, FAM86B1, EIF3M, NPAS2, LRIG2, RNF8, TSLIG3A, DIAPH1, PPFIBP1, MT1G, TUT4, AHSA2P, ZNF468, SLC71A1, POMZP3, TRAFD1, ANXA2, PAPSS2,
BLTP2, POM121, GBP3, CCDC74A, RBBP7, SPSB1, MT1DP, FBXL5, PHF10, ULBP2, KCTD9, DHX36, SH3BGRL2, OPA1, CDKN1A, ENOPH1, USP32, RECQL, RPL37A, ARSB, ZNF267, PRTG, MAGOH, KRT6B, SDF2,
DCUN1D1, CHML, TIMM8A, DRG1, MT1B, DHRS3, SMG6, MPDZ, CENPK, SAFB, TNFAIP3, SIN3A, PTPN18, ARID5B, OR7E125P, FCER1G, ARFIP1, TRIM48, DIAPH2, TLCD3A, GBP1, SUGT1, DAGLB, COMMD8, IFNGR2,
DPY19L2P2, NOD1, MAP4, PTBP2, LPP, TERF1, ZFYVE16, PCSK1N, ATXN2, SLC25A39, SLC39A14, TBC1D19, A3GALT2, ZNF658B, GPAM, USP1, CLEC16A, MDM2, NUP155, SENP2, NUP37, ZNF404, HMGA1, DNAJC16, EEF1D,
PDHA1, ATXN3, RABL2A, ULK4, PDHX, CLN8, AKR1C1, GMFB, GFPT1, MRPS30, STOX2, NUP43, CPSF6, CTSA, JMJD6, NFE2L3, KNL1, ZNF699, SPAG7, RNF157, NANS, ERCC6, TAAR2, ATAD2B, ZNF438,
KRTAP4-5, WDR75, SUV39H2, KYAT1, ENOX2, KIFC1, TDRD7, SPRR2B, ARID3B, CCDC14, PALLD, STXBP5, ZKSCAN3, CCNB1, RAD1, ERLIN1, TAF7, SMPD4, LPIN3, SERAC1, HEATR5B, CARS2, MTRR, MUC1, SLC9A7,
ALS2, GART, FAM234B, RFWD3, CREM, CCDC77, TYMS, ABT1, KRT6C, BCL10, XPO5, SUPV3L1, TSN, TOP1, PHLDA1, MAPKBP1, POU6F1, PCDHB16, RWDD3, PHC1, METRNL, CTNNAL1, CNIH4, SYTL3, CEP290,
CLK2P1, AKR1C2, RBM33, FKBP7, PTP4A1, ATP5PF, PPP2CA, AFMID, PRKAG2, MRPL14, ACOT9, BEX4, RUFY3, PSAPL1, RUNDC1, ZNF608, POGLUT2, ATP2B1, MT1X, CRYZL1, DENND2B, CFLAR, POLR1C, ENO1, PGM2L1,
ITGB8, SLC30A7, FABP5, KRT6A, AKR1C3, MYO1E, GOPC, SLC35A3, DGKZ, PIGU, CCDC144A, PLAUR, FSCN1, ZNF415, XPA, ALDH1L2, NLRP2
